Organism: Mus musculus
Source: miEAA, MNDR mature

microRNAs (7):
mmu-miR-130a-3p, mmu-miR-130a-5p, mmu-miR-130b-3p, mmu-miR-130b-5p, mmu-miR-130c, mmu-miR-210-3p, mmu-miR-96-5p

microRNA set: pulmonary hypertension
